Organism: Homo sapiens
Source: Human Phenotype Ontology gene annotations

Genes with this phenotype in their diseases (65):
- ODAD4 (outer dynein arm docking complex subunit 4): Primary ciliary dyskinesia (ORPHA:244, occasional)
- DNAL1 (dynein axonemal light chain 1): Primary ciliary dyskinesia (ORPHA:244, occasional)
- RSPH9 (radial spoke head component 9): Primary ciliary dyskinesia (ORPHA:244, occasional)
- STK36 (serine/threonine kinase 36): Primary ciliary dyskinesia (ORPHA:244, occasional)
- BRWD1 (bromodomain and WD repeat domain containing 1): Primary ciliary dyskinesia (ORPHA:244, occasional)
- IL12RB1 (interleukin 12 receptor subunit beta 1): Mendelian susceptibility to mycobacterial diseases due to complete IL12RB1 deficiency (OMIM:614891); Mendelian susceptibility to mycobacterial diseases due to complete IL12RB1 deficiency (ORPHA:319552, very frequent)
- CCDC39 (coiled-coil domain 39 molecular ruler complex subunit): Primary ciliary dyskinesia (ORPHA:244, occasional)
- DRC4 (dynein regulatory complex subunit 4): Primary ciliary dyskinesia (ORPHA:244, occasional)
- DNAH9 (dynein axonemal heavy chain 9): Primary ciliary dyskinesia (ORPHA:244, occasional)
- CYBB (cytochrome b-245 beta chain): X-linked Mendelian susceptibility to mycobacterial diseases due to CYBB deficiency (OMIM:300645)
- DNAH5 (dynein axonemal heavy chain 5): Primary ciliary dyskinesia (ORPHA:244, occasional)
- DCLRE1C (DNA cross-link repair 1C): T-B-NK+ severe combined immunodeficiency due to DCLRE1C deficiency (ORPHA:275, occasional)
- ZMYND10 (zinc finger MYND-type containing 10): Primary ciliary dyskinesia (ORPHA:244, occasional)
- RSPH4A (radial spoke head component 4A): Primary ciliary dyskinesia (ORPHA:244, occasional)
- DNAAF2 (dynein axonemal assembly factor 2): Primary ciliary dyskinesia (ORPHA:244, occasional)
- DNAJB13 (DnaJ heat shock protein family (Hsp40) member B13): Primary ciliary dyskinesia (ORPHA:244, occasional)
- IFNGR2 (interferon gamma receptor 2): immunodeficiency 28 (OMIM:614889)
- CLXN (calaxin): Primary ciliary dyskinesia (ORPHA:244, occasional)
- DNAAF5 (dynein axonemal assembly factor 5): Primary ciliary dyskinesia (ORPHA:244, occasional)
- DRC2 (dynein regulatory complex subunit 2): Primary ciliary dyskinesia (ORPHA:244, occasional)
- DAW1 (dynein assembly factor with WD repeats 1): Primary ciliary dyskinesia (ORPHA:244, occasional)
- CFAP298 (cilia and flagella associated protein 298): Primary ciliary dyskinesia (ORPHA:244, occasional)
- DRC1 (dynein regulatory complex subunit 1): Primary ciliary dyskinesia (ORPHA:244, occasional)
- SPEF2 (sperm flagellar and cilia associated 2): Primary ciliary dyskinesia (ORPHA:244, occasional)
- DNAAF6 (dynein axonemal assembly factor 6): Primary ciliary dyskinesia (ORPHA:244, occasional)
- CFAP300 (cilia and flagella associated protein 300): Primary ciliary dyskinesia (ORPHA:244, occasional)
- IKBKG (inhibitor of nuclear factor kappa B kinase regulatory subunit gamma): Hypohidrotic ectodermal dysplasia with immunodeficiency (ORPHA:98813, frequent)
- FOXJ1 (forkhead box J1): Primary ciliary dyskinesia (ORPHA:244, occasional)
- NME5 (NME/NM23 family member 5): Primary ciliary dyskinesia (ORPHA:244, occasional)
- DNAAF3 (dynein axonemal assembly factor 3): Primary ciliary dyskinesia (ORPHA:244, occasional)
- ODAD1 (outer dynein arm docking complex subunit 1): Primary ciliary dyskinesia (ORPHA:244, occasional)
- NME8 (NME/NM23 family member 8): Primary ciliary dyskinesia (ORPHA:244, occasional)
- RSPH1 (radial spoke head component 1): Primary ciliary dyskinesia (ORPHA:244, occasional)
- STAT1 (signal transducer and activator of transcription 1): immunodeficiency 31B (OMIM:613796)
- DNAI1 (dynein axonemal intermediate chain 1): Primary ciliary dyskinesia (ORPHA:244, occasional)
- ZAP70 (zeta chain of T cell receptor associated protein kinase 70): Combined immunodeficiency due to ZAP70 deficiency (ORPHA:911, occasional)
- CFAP221 (cilia and flagella associated protein 221): Primary ciliary dyskinesia (ORPHA:244, occasional)
- MCIDAS (multiciliate differentiation and DNA synthesis associated cell cycle protein): Primary ciliary dyskinesia (ORPHA:244, occasional)
- NFKBIA (NFKB inhibitor alpha): Hypohidrotic ectodermal dysplasia with immunodeficiency (ORPHA:98813, frequent)
- NEK10 (NIMA related kinase 10): Primary ciliary dyskinesia (ORPHA:244, occasional)
- ODAD2 (outer dynein arm docking complex subunit 2): Primary ciliary dyskinesia (ORPHA:244, occasional)
- DNAAF4 (dynein axonemal assembly factor 4): Primary ciliary dyskinesia (ORPHA:244, occasional)
- RPGR (retinitis pigmentosa GTPase regulator): Primary ciliary dyskinesia (ORPHA:244, occasional)
- CCNO (cyclin O): Primary ciliary dyskinesia (ORPHA:244, occasional)
- DNAAF1 (dynein axonemal assembly factor 1): Primary ciliary dyskinesia (ORPHA:244, occasional)
- OFD1 (OFD1 centriole and centriolar satellite protein): Primary ciliary dyskinesia (ORPHA:244, occasional)
- HYDIN (HYDIN axonemal central pair apparatus protein): Primary ciliary dyskinesia (ORPHA:244, occasional)
- DNAH11 (dynein axonemal heavy chain 11): Primary ciliary dyskinesia (ORPHA:244, occasional)
- LRRC56 (leucine rich repeat containing 56): Primary ciliary dyskinesia (ORPHA:244, occasional)
- RSPH3 (radial spoke head 3): Primary ciliary dyskinesia (ORPHA:244, occasional)
- CFAP74 (cilia and flagella associated protein 74): Primary ciliary dyskinesia (ORPHA:244, occasional)
- ODAD3 (outer dynein arm docking complex subunit 3): Primary ciliary dyskinesia (ORPHA:244, occasional)
- SPAG1 (sperm associated antigen 1): Primary ciliary dyskinesia (ORPHA:244, occasional)
- DNAH1 (dynein axonemal heavy chain 1): Primary ciliary dyskinesia (ORPHA:244, occasional)
- DNAAF11 (dynein axonemal assembly factor 11): Primary ciliary dyskinesia (ORPHA:244, occasional)
- ISG15 (ISG15 ubiquitin like modifier): Mendelian susceptibility to mycobacterial diseases due to complete ISG15 deficiency (OMIM:616126, 2/3)
- DNAI2 (dynein axonemal intermediate chain 2): Primary ciliary dyskinesia (ORPHA:244, occasional)
- DNAH7 (dynein axonemal heavy chain 7): Primary ciliary dyskinesia (ORPHA:244, occasional)
- IFNGR1 (interferon gamma receptor 1): autosomal dominant mendelian susceptibility to mycobacterial diseases due to partial IFNgammaR1 deficiency (OMIM:615978)
- TTC12 (tetratricopeptide repeat domain 12): Primary ciliary dyskinesia (ORPHA:244, occasional)
- DNAAF19 (dynein axonemal assembly factor 19): Primary ciliary dyskinesia (ORPHA:244, occasional)
- GAS2L2 (growth arrest specific 2 like 2): Primary ciliary dyskinesia (ORPHA:244, occasional)
- TYK2 (tyrosine kinase 2): immunodeficiency 35 (OMIM:611521)
- IRF1 (interferon regulatory factor 1): immunodeficiency 117 (OMIM:620668, 2/2)
- CCDC40 (coiled-coil domain 40 molecular ruler complex subunit): Primary ciliary dyskinesia (ORPHA:244, occasional)

Further genes annotated to more specific terms (1):
GATA2

Phenotype: Recurrent mycobacterial infections
Increased susceptibility to mycobacterial infections as manifested by recurrent episodes of mycobacterial infection.
Identifier: HP:0011274
Parent terms: is a Recurrent bacterial infections; is a Unusual mycobacterial infection
Child terms with annotated genes: Recurrent mycobacterium avium complex infections (3)
